GO term: Slit-Robo signaling complex
Species: Drosophila melanogaster
Database: Gene Ontology annotations
Description: A protein-carbohydrate complex that consists of a transmembrane roundabout (Robo) receptor, an extracellular Slit ligand and heparin/heparan sulfate.
Identifier: GO:0071666
Synonyms: Slit-Robo signalling complex
Parent terms: is a protein-carbohydrate complex
Aspect: cellular component
Evidence codes: IDA direct assay

Genes annotated directly (2):
- robo1 (roundabout 1): part of, IDA PMID:17062560
- sli (slit): part of, IDA PMID:17062560
